# hindbrain morphogenesis

Organism: Danio rerio
Source: FishEnrichr library Phenotype GeneRIF Predicted zscore
Set type: genes predicted for the term from their co-expression with genes already linked to it

Genes (51):
pnrc2, ccnd1, rapsn, snw1, dkc1, vox, cxcr4a, stm, ddx39ab, atp2b1a, dhx33, gas7a, pnn, slc43a1a, cc2d2a, aicda, fgf1a, pcdh1g18, vgll4l, sox11b, med10, ctcf, ezh2, dvl2, eve1,
hsp70.3, fgf5, nipblb, zic1, hsp90aa1.2, zic3, cdkn1bb, her5, kcnip3b, sox3, klf8, vrtn, pth4, msi2b, mych, pth1b, bmp7a, cdc6, gdf3, rac1a, zic2b, pou5f3, apela, asb11, tnni1a,
tbx16
